# Carboxylic ester hydrolases (CEBH)

Organism: Drosophila melanogaster
Source: FlyBase gene groups

Acylglycerol lipases (AGLP) (10):
CG1309, CG15111, CG5112, CG5191, CG7900, CG7910, CG8839, Hsl, Hydr1, Hydr2

Aminoacyl-trna editing hydrolases (ATRNAEH) (12):
AlaRS, AlaRS-m, beta-PheRS, CG10802, Dtd, IleRS, IleRS-m, LeuRS, LeuRS-m, ThrRS, ValRS, ValRS-m

Lysophospholipases (LPL) (6):
- Apt1 (Acyl-protein thioesterase 1)
- CG11029 (uncharacterized protein)
- CG15111 (uncharacterized protein)
- CG5412 (uncharacterized protein)
- CG7365 (uncharacterized protein)
- sws (swiss cheese)

Triglyceride lipases (TRLIP) (55):
- inaE (inactivation no afterpotential E)
- CG6283 (uncharacterized protein)
- CG11608 (uncharacterized protein)
- CG1986 (uncharacterized protein)
- CG10357 (uncharacterized protein)
- CG6296 (uncharacterized protein)
- CG5966 (uncharacterized protein)
- CG5162 (uncharacterized protein)
- Hsl (Hormone-sensitive lipase)
- CG6295 (uncharacterized protein)
- CG6277 (uncharacterized protein)
- CG18284 (uncharacterized protein)
- CG11406 (uncharacterized protein)
- CG6753 (uncharacterized protein)
- CG18258 (uncharacterized protein)
- CG6847 (uncharacterized protein)
- CG7367 (uncharacterized protein)
- CG18301 (uncharacterized protein)
- CG7329 (uncharacterized protein)
- CG31089 (uncharacterized protein)
- CG13282 (uncharacterized protein)
- CG11598 (uncharacterized protein)
- CG18530 (uncharacterized protein)
- CG31091 (uncharacterized protein)
- CG11600 (uncharacterized protein)
- CG3635 (uncharacterized protein)
- CG18641 (uncharacterized protein)
- Lip4 (Lipase 4)
- CG6431 (uncharacterized protein)
- CG31871 (uncharacterized protein)
- CG17292 (uncharacterized protein)
- CG34448 (uncharacterized protein)
- CG2772 (uncharacterized protein)
- CG4267 (uncharacterized protein)
- CG8093 (uncharacterized protein)
- CG4582 (uncharacterized protein)
- dob (doppelganger von brummer)
- CG10163 (uncharacterized protein)
- CG31872 (uncharacterized protein)
- CG17192 (uncharacterized protein)
- sxe2 (sex-specific enzyme 2)
- bmm (brummer)
- CG6271 (uncharacterized protein)
- CG5665 (uncharacterized protein)
- mag (magro)
- CG6472 (uncharacterized protein)
- CG34447 (uncharacterized protein)
- CG18302 (uncharacterized protein)
- CG17097 (uncharacterized protein)
- CG17191 (uncharacterized protein)
- CG13562 (uncharacterized protein)
- Lip2 (Lipase 2)
- Lip3 (Lipase 3)
- Lip1 (Lipase 1)
- CG6675 (uncharacterized protein)

Arylesterases (AEST) (2):
- Hmu (Hemomucin)
- Ssl2 (Strictosidine synthase-like 2)

Carboxylesterases (CEST) (25):
- alpha-Est4 (alpha-Esterase-4)
- alpha-Est6 (alpha-Esterase-6)
- Jhe (Juvenile hormone esterase)
- alpha-Est2 (alpha-Esterase-2)
- Est-Q (Esterase Q)
- alpha-Est3 (alpha-Esterase-3)
- puml (pummelig)
- CG4757 (uncharacterized protein)
- alpha-Est7 (alpha-Esterase-7)
- CG14717 (uncharacterized protein)
- CG6414 (uncharacterized protein)
- Est17
- alpha-Est8 (alpha-Esterase-8)
- CG5355 (uncharacterized protein)
- clt (cricklet)
- CG2059 (uncharacterized protein)
- Jhedup (Juvenile hormone esterase duplication)
- gas (gasoline)
- CG3841 (uncharacterized protein)
- alpha-Est5 (alpha-Esterase-5)
- alpha-Est10 (alpha-Esterase-10)
- alpha-Est9 (alpha-Esterase-9)
- alpha-Est1 (alpha-Esterase-1)
- Est-P (Esterase P)
- Est-6 (Esterase 6)

Gluconolactonases (GLLAC) (2):
- regucalcin (regucalcin)
- smp-30 (Senescence marker protein-30)

Peptidyl-trna hydrolases (ATRNAH) (4):
- CG1307 (uncharacterized protein)
- CG14903 (uncharacterized protein)
- CG6094 (uncharacterized protein)
- CG17327 (uncharacterized protein)

Phospholipases a2 (PLA2) (10):
GXIVsPLA2 iPLA2-VIA CG3009 GIIIspla2 CG42237 CG7365 CG30503 CG11029 sPLA2 CG14507

Phospholipases a1 (PLA1) (1):
PAPLA1

Unclassified carboxylic ester hydrolases (CEBH-U) (8):
- Notum (notum)
- CG5377 (uncharacterized protein)
- Ace (Acetylcholine esterase)
- CG3184 (uncharacterized protein)
- CG5068 (uncharacterized protein)
- PGAP1 (Post-GPI attachment to proteins 1)
- Pgls (6-phosphogluconolactonase)
- sfl (sulfateless)

Identifier: FBgg0001369
Parent terms: subgroup of Ester bond hydrolases (EBH)
Child terms with annotated genes: Acylglycerol lipases (AGLP) (10); Aminoacyl-trna editing hydrolases (ATRNAEH) (12); Lysophospholipases (LPL) (6); Triglyceride lipases (TRLIP) (55); Arylesterases (AEST) (2); Carboxylesterases (CEST) (25); Gluconolactonases (GLLAC) (2); Peptidyl-trna hydrolases (ATRNAH) (4); Phospholipases a2 (PLA2) (10); Phospholipases a1 (PLA1) (1); Unclassified carboxylic ester hydrolases (CEBH-U) (8)
